# ARID2 (AT-rich interaction domain 2) (part 4 of 4)

Organism: Homo sapiens
Source: TFLink, small- and large-scale evidence

Targets, continued:
KANSL1L, TUNAR, ESRP2, PRR19, C1QTNF12, PRLR, SCAMP5, CLTB, VPS26C, IRS4, ACTN3, SDC3, SHPK, CREBRF, DMXL1, DUSP6, AXDND1, C2orf15, RTN2, UBE2V1, TMEM256, NSMCE3, SPEN, SCAF8, MAPK6,
CCDC137, TMEM123, C16orf46, RXRB, PEMT, GAD1, CALCOCO1, LRRC47, ELOC, CHRNG, ZNF233, CILP2, UROD, SERTAD3, FZD10, SEZ6L2, TRIB1, ZNF449, TRIM59, CCDC181, IRAK4, STARD5, ELOVL5, MAGED1, CIBAR1,
TRAF2, USP45, PFKFB3, DHX57, CENPP, SNX4, OSBPL6, SLC29A1, GNB3, SNAPC2, C4orf33, CCDC112, COCH, ABCD4, CDHR2, KRT6A, ENTREP3, ZNF507, XRN1, CFLAR, DCTN2, RIPOR3, SRSF1, ZNF385D, MCCC1,
S100A10, RASGEF1B, GGNBP2, QRFPR, TIMCC, PRDM2, PIAS1, IWS1, ULK2, MVP, ENTPD8, CMC4, LPIN3, PCDHA13, MYL6, CYGB, PTPN13, RASGRF2, LDHD, TPX2, SKP2, CWC15, HDGFL2, SAT1, ZNF347,
UNC119B, PCDHB5, RGS16, TCEAL4, SLC34A1, GTSE1, KLF2, GTF3C2, ONECUT2, ZNF721, STEEP1, SLC7A11, CCNT1, SLC41A1, DRAP1, ELOF1, SLC8A2, SNAPC5, HDAC5, PPRC1, STK36, LOC102724594, PDLIM3, USP24, KLHDC9,
PRRT1, TEP1, HPS1, ARF4, PGGT1B, KANK2, TAF7, ZEB2, APP, ADCY1, ZNF558, DLGAP5, PASK, SETD3, FRRS1, HADHA, JMJD4, ST6GALNAC6, CAPN5, MMP19, TGM1, SLC25A40, GARRE1, SAFB, BTBD7,
PILRA, MRPL21, COL6A1, SMAP1, SNTG1, MDC1, HIGD1A, MAP4K4, CACNB3, DUSP23, PPP2CB, DARS1, AMER3, UBE2K, LACC1, PLA2G6, ARL6IP1, CPVL, CCND2, CCNK, SRP68, VCAN, MTPAP, GJC1, SLC71A2,
RASGRP3, SLC39A13, KLB, TSLIG3A, SPRTN, PFN4, PTH2R, UBXN1, VASH1, SLC12A9, PTBP3, OS9, ZNF484, IARS1, RAD9A, SLC39A4, CAMSAP3, H6PD, KCNH3, VAMP8, ECI1, ZBTB35, CEP350, RABAC1, RIOK2,
LPAR1, CCDC87, FCSK, ZNF517, PCMT1, ST20, EBF1, HAUS2, ARRDC2, PIP4P1, PAQR8, TSEN15, PANK1, BRMS1, FGB, CCDC27, RSPH14, GPX1, C1R, JPH3, PRSS8, WDR89, XPO6, MTX1, PKD1L2,
GLUD1, WNK3, LNX1, PLCD4, CPNE3, ZNF732, SP5, DTL, SELPLG, ZNF329, TNFSF9, SCLT1, MED15, DHX37, CUL7, FAM163A, ZBTB2, FAM168A, LMBRD2, CRYM, ZNF461, RFX7, MAP3K1, KCTD11, GYG1,
TMEM121B, PNISR, SNX24, CXCL2, HSD11B1L, DIABLO, RPSA, GREB1L, RPL24, HMGCR, AGRN, ZNF70, TMEM243, PDZK1, WRAP53, KCTD21, SRRD, ZBTB34, ZNF845, UNG, PACC1, CLDN4, NXPE3, ITGB7, ACOT8,
NAA25, DFFA, TMEM143, ARHGAP44, GSX1, ANP32A, ACBD7, SLC10A7, TRIM22, BSX, SEMA3G, IRF1, ATL1, CPLX1, ACP3, RBAK, CTNNAL1, FOXO1, MPHOSPH8, NLK, MGAT5B, WNT7B, CCDC51, PCGF3, KRT10,
MED10, CDK2AP1, JAG1, TMEM9, SLC25A33, UBL3, PRADC1, LRRC15, ZNF7, CAPN3, RAD23B, GGACT, RABEP1, HIC1, P4HA3, CAMSAP2, ZNF19, COPS7B, COL23A1, PAK2, KIAA1671, IL10RA, ZNF608, POU2F1, TAB2,
STMND1, NTRK2, KLHL23, RABIF, MAN1C1, NEK4, COL6A2, TP53INP1, ARHGAP8, GNLY, TRPV3, CHCHD2, LDAH, ATOH1, SH3BP4, SERPINA3, BLTP1, RIMS2, THBS1, CCNB1, FKBP4, TXNRD1, SNF8, CDNF, ZMYM6,
SPSB2, CNTNAP3, WWC3, KDM5C, SLC25A45, SEC61B, CDKN3, NCDN, SNX14, SPPL2A, ZNF470, PDCD10, IGSF3, SRP72, PAICS, CXADR, RPRML, TMEM255B, IFITM3, PCSK2, SELENOI, ABHD13, GMPR2, SPRYD7, VPS52,
PDE6D, TDRP, SOCS4, NCAPD2, SRP19, UNKL, CEP162, SLC2A3, MTFP1, EGR2, CPS1, AIF1L, UQCR11, PRAME, MRPL34, LTAP1, ZC3HAV1L, ALOX12, FBXO3, TMA16, MBD5, CIAPIN1, GADD45GIP1, RAD23A, ADSL,
OSBPL1A, PPP2R3A, RABEP2, USP54, ATXN7L3, AKNAD1, NICN1, PPP5D1P, COTL1, UPP1, PRICKLE4, TLN2, GMNN, EML2, ZNF587, REV3L, KIF1A, CHRD, PIMREG, SMARCA4, DBI, KLHL35, SPC24, MYOM3, PKP2,
RNF150, GALNT14, ATP2C1, MID1, ATP5PO, KHDRBS3, MYB, MAP1LC3A, EXOSC9, PBK, EXOC3L1, TMED3, PUF60, H2BC9, HEATR5B, TCFL5, ADAMTS19, SAMM50, SOX5, SPIDR, OTOP2, TBCD, GCLM, MATN2, LGI2,
PLEKHG6, KRTAP9-1, CRIPT, SLC41A3, EIF4A1, EPHA6, MTNR1A, HOMER3, BHLHE40, CEP126, CBLB, KIAA0930, ATIC, ZNF404, PITX3, HSD11B2, AKAP11, DDX6, YPEL2, TRMT10A, EFR3A, E2F3, RAB21, PIGQ, ABCG2,
ARMCX2, ACTL8, BMP5, FAM20B, DSE, ECM1, EEFSEC, GTF2H3, ADAP2, NLRP3, TARS1, TRIP4, GATA4, ALDH2, MTMR3, HFE, ZAR1L, TRIT1, TEX52, PFN1, ZNF682, COMMD3, FKRP, UQCC2, PIM1,
COQ8A, S100A1, EVI5L, PRR5L, CDHR5, C12orf42, TSC1, LARP4B, NEFH, IQANK1, SH3GLB2, PLIN5, TUBA4A, BEX4, ZNF318, MYCBP2, NKAP, AGO4, PTPN18, RTEL1, THAP7, ADAM17, DCLK3, IKZF2, ECEL1,
FYRD1, RTL10, ZBTB49, CACNA1C, CCNB3, TNFAIP3, PPP1R11, CIC, LTBP2, CISD1, NADK2, CHODL, MTFMT, SHPRH, ODF2, UCKL1, GPR155, ZNF286A, YY1AP1, PACS2, RUVBL2, CCDC28A-AS1, RIOX1, BMP8A, CYP4V2,
CEP55, TM4SF1, HNRNPA3, EBI3, STUB1, PRICKLE2, HDAC9, HOXB3, TKT, EIF4B, SF3B6, POLR2E, SERPINI1, CARD8, UHRF1, FA2H, TMEM230, CRAT, GPX3, TAS2R14, ZNF224, ZNF581, RNF144A, TBCEL, BBC3,
CUEDC2, HIGD2A, SYCE3, EMB, ZNF839, CSPP1, NUDT1, SGTB, TOMM34, CAPN1, NCLN, CLN8, C1QTNF6, SPRED3, KLF5, FAM131C, LRIG3, LITAF, ARHGEF19, ADAR, ACTN1, OPCML, POC1B-GALNT4, ZNF747, GIPC1,
HTATSF1, CPB2, NRARP, PPP1R1C, EPDR1, ZHX1, ARHGAP23, DHX33, PIP5KL1, AP1M1, DRC10, COX6C, ARFGAP1, PICALM, CREB3, CPN1, EXOC5, NT5C3A, GPR35, PLA2G4C, BRIX1, ZC2HC1A, SOD2, RIOX2, HESX1,
RARRES1, IREB2, NAPA, CDC5L, TYRO3, PARD6B, SPX, FAM237B, TRAM2, PRR12, IL27RA, MED4, DMC1, ZNF843, MYO10, TBCB, BASP1, FUT6, NECTIN3, CYP27A1, SH3PXD2A, MROH7, AP4E1, INAFM2, SF3A2,
FKBP2, MAX, TRABD2A, GAS1, ALG14, METTL5, ERCC8, RPS4X, OLFM3, PPM1F, NCKAP1, IER3IP1, SNRPD3, AKAP9, PSMG2, HMG20A, SPATA2L, UGCG, ARHGEF4, LIN7A, FAM182B, RTN4R, PODXL2, COX5A, XRN2,
MMS19, C17orf100, NTF3, PHOSPHO2, PRKCQ, GINM1, TBL1X, DSCAML1, ZNF10, BIN3, MSRB3, STXBP5, MMP2, MTG2, ZNF443, KDM6B, KLHL13, TBC1D10B, GPN3, RNPEP, LIMD2, RCC1L, FBXO11, AMOTL1, ALYREF,
SNRPA, ACAP3, LINC02693, STON1, APOBEC3G, IZUMO4, FOXH1, ESCO1, HK2, CDK5R2, RSAD1, CAMK2N2, TMEM182, ATP6V1E2, RPL30, STX2, PHF11, PSMB4, NFKBIB, POFUT1, SERTAD4, DRD3, EMD, CSE1L, DCAF15,
ZNF565, TMCC1, RAD54L2, USP19, URI1, ZDHHC3, ETFRF1, ISOC1, METTL16, TICRR, MEIS2, KCNB2, STK35, PARVB, DACH1, ANKRD12, OPA3, PRR3, PRKAA2, MMP15, LCORL, AFAP1, LBH, MAP3K10, TSPYL4,
GSTCD, C5orf63, ASCL1, QARS1, USF2, MMD2, TMEM140, NIBAN2, RPS29, EML3, WRNIP1, ZNF584, EIF2B5, ARHGEF25, NLN, BAG1, ANO7, TMEM208, ALKBH1, ZFAT, BATF2, RASIP1, MRNIP, POMT2, ERAP2,
SLC13A3, MYLIP, MAMLD1, SPSB1, ABITRAM, CDK5RAP3, RNF130, PEX26, XTBD1, C1orf50, CERS2, SLC9A2, ASL, ZNF446, C3orf18, ESR2, USP16, HAGHL, POLR3E, NOP16, ATAD3A, MCPH1, ASPSCR1, RRAGA, CCSAP,
DMRTA1, PCLO, IL11, DLEC1, MXRA7, LSM7, DNAJC19, CCDC178, PRP4K, LOC102724159, NARS2, CASD1, RDX, YEATS2, NAV2, NXPH2, ZNF570, NUCB1, MAP3K3, CT62, TLK1, USP40, LMNB2, C5, UVRAG,
MSC, PLCD3, KPNA6, ATG3, COX10, ATP7B, XRCC6, CHDH, MYSM1, BCL2, CEP164, SIRAL2, NTNG2, SINHCAF, DNAI3, TMED7, XKR6, MOB1B, RNF138, C11orf52, TMEM14C, FAM13C, PRH1, LZTS1, DDX18,
MPZL2, SCARF2, CUL4A, EYA4, ATF5, RHOA, TRAPPC5, OLIG1, DEPP1, GSE1, GPATCH2L, RELCH, TSHZ2, GBX1, SLC6A8, HSPA8, LDHA, PHF2, ARIH2, ANXA8L1, MGAT4B, INTS9, AGBL2, ZNF615, S100PBP,
AAMDC, HTD2, NOL9, CCK, BDP1, RASL11B, RPL12, C1D, DGCR6L, MIEF1, SMAD3, RBPMS2, SLC38A7, ETFBKMT, AARD, TMEM168, ESYT1, PTPN5, ITGB3BP, ZSWIM5, AP5M1, SPATA1, DNAJB9, STAT5B, SLC66A1,
RNF139, KDELR3, AMZ2, PHC2, KMT5B, C2orf68, CLIC5, SFI1, F2, HES4, TCHP, TMF1, FOXP1, EBPL, SREK1, ANKRD34B, TACR2, JPH1, FOSB, SDC4, ITPRID2, SMIM10L2A, NRN1L, PARD3, FKBP7,
PSD3, UFM1, TCF19, ALKAL2, NCALD, POGK, PPIL4, PERP, PDE7A, LYPD5, TM2D1, ARL5B, DPYSL4, SURF6, DHRSX, FBLN7, TRIM23, TLX2, LAMA5, CFAP141, MAGIX, N4BP2, ABHD3, MX1, SFMBT1,
DCLRE1A, ITIH4, P3H3, SPRING, COX14, SPOCK2, CLIP3, EXOSC3, CMTM4, GYPC, CTSH, ABHD17C, HMGA2, NDUFA11, ZBTB45, RNF187, TAB1, SCML2, RC3H2, GRWD1, SEMA4D, DOCK7, MCM5, WDR75, ZNF44,
HSPB9, RPS6KA1, ABCC5, PANO1, TMEM117, ACSF3, MYBBP1A, TMEM158, RPS15A, VMO1, PDIA4, ZFP37, CDR2, TPCN1, EDIL3, TUFT1, AUP1, CRYZ, XYLB, NTN1, PSME2, USP51, GLMP, EEA1, HERPUD1,
SETD6, PARK7, GNAS, CIMAP1C, BLTP2, ZCRB1, RGS2, UST, SYS1-DBNDD2, CC2D2A, STOM, UNC5C, CDC42BPG, IL17RE, NPHP4, CASP10, INO80, LAMB1, GTSF1, ATP1B1, ENDOG, SIKE1, CDIP1, WDR87, RGL2,
DENND4C, DUSP29, BCKDK, MRPL32, EPOR, IMPDH1, PCBP4, PDS5A, TMTC3, GLS, ZNF681, FAM169A, GPR37, RBMXL1, LFNG, ARHGEF39, SDHAF1, ATG14, PLOD3, KATNBL1, RESF1, PROB1, TIMP3, SEC23A, PPEF1,
ALDH3A1, UTP15, SUPV3L1, ACTG1, RANBP3L, YDJC, CMKLR1, PPIG, H2BC5, PIK3C2A, GTF2H2C, SEL1L3, SLMAP, ANKRD28, RPUSD2, PSTK, COMMD6, ACY1, WASF3, FUNDC1, RECK, GLCCI1, TMEM97, SGK3, CFAP298,
GPR180, CISH, STPG3, PTPRK, MMP14, STK11, TNNT1, SLC35B2, LPIN2, C8orf34, FST, SEC24C, SORT1, TSHZ1, BPNT1, SKIL, ING3, RAB11A, SSR3, C2orf42, ARHGEF37, RPP25, PHETA1, ATG2B, BTG1,
DOLPP1, CMKLR2, LYRM9, PILRB, DNAH9, CCDC88A, TRAF1, TRIM24, ZNF700, PFN2, SLC38A1, ELK1, SRGAP2B, LRP5, PELI2, TESC, DDX41, TOPBP1, SNAP25, RNF32, CCNE2, TXNDC5, TOR3A, CCNJL, ZNF45,
MYL12B, BACE1, ALG6, CPE, GNB1L, PPP1R7, DTNA, U2AF1L4, BCL7B, APEX2, XAB2, MBTPS2, CHIC1, LARP1, POU2F3, FKBP15, SS18L1, PCDH1, LPCAT2, EXOC3L4, LRATD2, TSC22D2, PAN2, EAF1, NMT2,
GLRX2, EIF2B4, VPS13A, TOB2, ARAF, USP6NL, NUB1, LRP12, FOXP4, KCNC3, ZNF84, NDST2, SFXN1, UCHL1, GET3, PSMD11, WWP1, ZC3H13, RDH5, PEX6, PTGR3, OTUD4, RSPH9, FAAP24, XAF1,
SKIC8, ATP6V1G2, PPP2R1A, RPL39L, PARS2, TMEM179B, WDFY2, CEP152, RBFOX3, MRTFA, GALNT10, PRPF18, ADAMTS17, ALDOA, SNX15, TOR1AIP1, QPCTL, UTS2B, INPP5B, RNF216, INTS6, CDC37, ARL2BP, TOMM40L, AKT2,
TSPAN14, PANK4, MKX, CAPRIN1, RYBP, TFPI, IGSF10, PRRT2, CCDC88C, PGM2, ARHGEF26, BORA, VPS39, GCNT1, PLXNA2, FAM162A, ADORA1, NDN, ETV6, MTTP, NOL7, DHRS4L2, COPE, HACD2, MOV10L1,
FAM110C, TRIB3, PSMG3, PPP1R15A, TUBGCP5, ZBTB11, MORC3, SMC4, LRRC32, FSAF1, TREX1, RBM8A, MICB, ANG, PREB, ARL5C, LANCL2, DEPDC4, ZNF625-ZNF20, GK5, CLDND2, NLRP14, PRKAR1A, TAX1BP3, STRBP,
DHX38, RTL9, LMO1, KCNA1, NEUROD4, CMTM3, TINCR, KANK1, FNIP2, UTRN, STPG1, ROBO2, SF3B3, RAPGEF2, IFT70B, DOT1L, ZNF691, NR4A3, GLI1, UQCRC1, DEPDC5, GET1, POLB, IPO8, ZNF395,
SOX21, HMOX2, CELF2, C19orf44, LCLAT1, BRPF1, SKIC2, CTR9, FHIP2A, CMPK2, NUFIP2, EEIG1, BRD1, FAM229A, IQSEC2, ZNF358, SYF2, PDE4DIP, SEMA6C, TM7SF2, DBP, MICAL1, DEF6, CENPB, PIGX,
WDR93, NAP1L4, FEZ2, MRFAP1, SSRP1, SPTAN1, USP47, HMGCL, TSEN54, MAGI2, USF3, MED7, UBE2E3, HNRNPH3, PRDM5, GAD2, MAST1, KIF22, HOXA3, CENPS-CORT, HMCN1, FBXO4, CAPN12, ELAPOR2, OSBPL9,
CDC42BPB, NR0B2, SERTAD2, METAP1D, TRPC4, THAP4, IRX5, TRANK1, ZNF57, RUFY1, AP1G2, ADARB2, SLC30A6, SRSF7, RPP30, PPP1R14A, ABCD2, ILF2, SLC35F2, ZNF835, ADAMTSL3, PRPF6, DRAM1, TECR, OTX1,
FMO4, UBE2F, MITF, TTLL12, APOL6, NOC3L, FLVCR1, LBR, YIPF7, CD59, AP1M2, DNAJC24, AKAP12, UFC1, MVK, PALS1, VPS33A, TMEM14B, TMEM126B, USP34, PLEKHM1, IMPDH2, THTPA, F2R, SLC25A5,
ZNF34, VMA22, TFPT, NUP93, TMPPE, CDKN2B, CACNA1D, TCERG1, HELZ2, RPS15, SLF1, RERE, CCDC83, RAB5C, MELTF, TERF1, GLIS2, MMP17, RPS6KB2, NRP1, SETMAR, NDUFC2-KCTD14, POLR2L, GTF2I, DNMT1,
AARS2, SRD5A1, EPN1, SERINC2, ELL, RNF225, PPP3CA, MAP1A, RNF121, PLEKHA1, KMO, NID2, PADI1, VDAC2, CLHC1, ILDR2, CFAP410, SVIL, AMACR, TMED2, HSPA6, WBP11, ADCYAP1, PTGR2, DNAJB2,
VWA2, CHRDL2, TC2N, NME9, MMD, ZNF551, MICOS13, SYNE4, TXNDC17, FARP2, LRRFIP1, PDK2, HACL2, RBP4, ROBO3, EGR1, SLC35B4, NEURL3, NLE1, MRPL4, CTDNEP1, CDK2, RANBP1, CCT8, TSN,
NKX2-3, RPL22L1, PLXNB3, RBM33, HLF, REXO5, SALL4, PMVK, PES1, RNF44, PEX1, PSMG1, PPIC, SUSD2, IGSF23, NAT10, PLK2, DDX49, MRPS21, MLEC, MRPS26, CAP1, SDC1, TRAPPC10, RPL32,
NGEF, LMO2, CORO1A, CS, TMEM127, FOXO6, CRYZL1, MRPS33, GALNT13, CAMTA2, BRCC3, RPLP0, RPL17, CCT5, MGA, TYMS, HEBP2, RNF145, WAS, LIMK1, MIPEP, MRPS30, CSNK1G3, LSM6, CNOT2,
CHCHD6, CDCP1, RNASEK, CTSC, CNTN4, SRD5A3, UBE3D, TRMU, PORCN, SDC2, PLEKHB2, FTCDNL1, PLP2, BLM, TMEM116, COQ9, PIK3AP1, ZNF426, USO1, DUSP16, DMAP1, CA14, TVP23B, MEIOB, TCEA2,
COX5B, METTL17, DDHD2, USP15, SPATA32, SFRP1, LGALS1, DIPK2A, CXXC5, TIPRL, PGBD5, SYAP1, PGAM1, KIF5C, TXNRD2, CLYBL, SMIM8, MARCHF4, EZH2, APIP, ARHGEF12, GPATCH4, PPP4R3A, MNMIP1, CORO6,
PITPNM2, IP6K1, EFNB3, UBE2L3, NME7, SSR4, BDH2, LRRC8D, CSGALNACT2, METTL14, PLAGL2, HELZ, RPA2, DNAH7, RGS5, RUNX2, RYR3, GPRIN1, B4GALNT1, TPSG1, TBC1D23, DECR1, ANKRD10, RBFOX2, PIF1,
MRPL20, CDCA5, LMBRD1, CCDC39, PRKACA, TBC1D4, VIM, NUDT8, LYAR, HTR6, IFT25, DEK, GFM2, KIF13B, PHF13, GLT8D2, UBR7, MAN1A2, B3GAT3, OCEL1, RCE1, N4BP2L1, FKBP1A, EFCC1, WNT2B,
ASAH2B, HYKK, SPINDOC, KCNH2, UTP3, EEF1AKMT4-ECE2, RYK, USP28, RBBP5, DLX3, CCT7, NANS, CES3, IL12RB1, MYO5B, ZMYM3, GON4L, UBE2E2, TUT1, DNHD1, CYB561A3, ABHD6, NRG3, BICDL2, ARPC1A,
RAMAC, SSB, RASSF8, ADAMTSL5, STX7, HPCAL4, HHATL, SMIM10L2B, ZFC3H1, APOOL, DNAAF10, IGFL4, GTF2F2, SLC4A4, SNRPA1, PTBP1, SH3TC1, CEP57L1, HR, ZNF445, IGDCC4, EML5, TMEM214, SOWAHC, MEF2C,
GLIPR2, UFL1, GDF6, PRR15, MYO18A, SNX8, ARHGEF1, PHC3, CCDC28A, SOX17, SBNO1, ZNF790, RGS9BP, ABHD12, H3C15, CHMP4A, MRTFB, SRPK1, ZNF738, VPS4B, KIT, CYB5B, AP5Z1, SEMA4G, PCYT1A,
SLC45A3, TSPAN10, CRHR1, GDI2, ZNF624, ZNF512, OTUB1, STPG2, MZF1, VWA5B2, PSAT1, TLDC2, COA8, CACTIN, CDK1, TBCCD1, NCK2, FUOM, CHD6, CSAD, IL5RA, PXK, DGKA, ENOPH1, C3orf62,
VKORC1L1, EXOSC2, HYLS1, PJVK, PDSS1, TCERG1L, ARPC5L, PTRHD1, PITPNB, AMOT, UBALD2, ZC3H3, SMIM30, ZNF630, MYNN, SLC71A1, ZNF674, TELO2, MKRN1, ZSCAN20, SURF4, KDM4C, BAHCC1, TTPA, PIK3C3,
ACHE, BRSK1, CARNMT1, EXTL2, USP13, YAF2, ALOX12B, TMEM60, NRG4, TIGD3, ATF7-NPFF, KCTD14, UTP20, DLX1, USP21, HAUS1, CRYAB, ERCC4, NCSTN, ZNF799, PDSS2, ESRRB, GBA2, MVD, HNRNPLL,
MRPS35, KBTBD4, MPV17L, ANKRD36C, BLVRA, CNIH4, SERINC4, RASSF9, ZNF146, MMUT, GPHN, BMP4, EDEM3, TFCP2L1, EVA1A, FBLN5, GRK2, SCUBE1, CA5A, PUM3, MNX1, COPS4, RWDD2A, MAP2K1, FTO,
ZCCHC8, EXOC6, ZNF623, PLEKHA7, AANAT, LRRC4C, CREB3L1, BAIAP2L1, GSTP1, TRAF3, MEX3A, WBP1, ZBTB5, KMT2B, CIMAP3, SERPINB9, PLIN2, LINS1, MEGF8, SHROOM2, RABEPK, ELMOD1, NUTM1, MRPL36, TMC4,
SCRN2, MAD2L1, ALKBH7, FAM171A2, GCNT2, LRRC20, MIS12, TMEM222, LLPH, PPP1R2, FBXO38, MTURN, HSPA5, CIDEB, EIF2A, ZNF214, HSPA12A, ENY2, ZNF304, ZC3H11A, LSM11, SC5D, STK32A, BRCA2, EEF2KMT,
DPY19L3, TBX6, GPC2, TWNK, CPA4, CHD9, BTK, BNC2, AMIGO3, WASHC2A, PPIL6, CYP2R1, OMA1, TMEM132E, RSPO4, LUZP1, ACVR1B, IGF2R, CFAP92, ZNF585B, SEC11C, CLNS1A, DIP2B, TBC1D7, BECN1,
DNLZ, DENND2B, ITM2C, NDUFA12, NUP42, SURF2, WWP2, YRDC, NEURL4, TRNAU1AP, TRAK1, PTRH2, STX12, IST1, TRPT1, ZNF436, ERMN, HASPIN, RPH3A, EXOC1, TESK1, HINT2, LMAN2, ABRACL, MYO7A,
DRD2, CDHR3, TSTD2, PRTG, PPP2R2A, TRAM1L1, ANO1, CCNI, AP3D1, GSKIP, NDUFV1, ZFP90, SLC27A6, RRM2B, GLTPD2, GSK3B, CNTNAP5, ARHGDIA, IRF9, ANKRD36, GDE1, PNKD, PTPRB, TSPAN33, FAR1,
FIS1, AQP7, STT3A, PTGS2, KCNK7, NFYC, BARX2, CEP120, TMEM200B, NFYB, VASN, FMNL3, APPL1, SFT2D3, SLC35F6, ZNF326, PTPRU, FCHO2, PRMT1, ITGA9, SLC67A1, POMGNT1, EFHD2, APOBEC3D, TAF4B,
NUCLEOLIN, HFM1, CEBPA, ZSWIM6, MAIP1, CYS1, MOB3B, CUX1, GAN, ASIC2, RASL10B, RGL1, RRP1B, PPFIA2, NLRC5, DCBLD1, WSCD2, EEF1A2, DSTYK, VPS33B, PRPF31, FGD6, UBE2G1, RNF19A, TUBG1,
NAT9, LYSMD4, REX1BD, CPEB2, ENTPD5, PVR, PSMC6, GRIN2A, ZNFX1, ABHD5, MAP2K7, CLK2, RFC3, NABP2, COL9A2, CAPRIN2, COL1A1, P2RX2, ZNF626, PRKDC, ZBTB47, WDR18, TRIP10, GBX2, GPR107,
PIGC, TYW3, BICRA, USP46, TMEM248, REXO2, MAP1S, RIC8B, GRHPR, DND1, SLC11A2, CIAO2B, FBXW11, TDH, GABARAPL1, CCDC47, FNDC1, GLOD5, EXOC3, NKAIN4, ZNF709, FASTKD2, TMEM167A, GLDC, NTAQ1,
SLC51A, CAMK2B, RNASET2, TECPR1, ZNF627, KRT8, DPP8, DNAJC2, C14orf39, LCMT2, PRDX6, R3HDM1, PDCD6IP, TTLL11, ZMYND19, ZNF513, CAMK1G, ANKEF1, IGFBP2, PET117, TBX15, MIER2, SPPL2B, ALMS1, NEK9,
NR4A1, ERGIC2, IQCE, POP7, GMFB, C1QTNF1, FOXN4, ITPRIPL1, PDHB, STEAP3, NEO1, TAF6, MICAL2, KIF15, LAPTM4A, PPOX, PTPRZ1, EEF1D, L2HGDH, EMP1, PLEKHG5, CDADC1, TSG101, SPDYC, TGFBR2,
COL5A1, TRIP13, ZNF512B, TMPRSS6, RND1, PIK3C2B, LGI3, KIF26A, GRIK4, PLPP1, RIT1, COPS2, PAK5, CAPN7, FBXW8, TMX3, HSD3B7, HAPLN1, JAGN1, BMAL1, RASEF, CCHCR1, NDUFS3, CMTM7, TPMT,
IFIT2, PTCHD4, ACLY, NRBF2, ASB8, PSME4, PSPN, MTFR1, KCNQ1, MARCKSL1, MYO6, NKAIN3, MRPS24, RAB23, PDRG1, MPHOSPH6, PLAGL1, ZNF697, GOLGA3, FANCL, C15orf40, TMEM67, KITLG, SRSF12, BABAM1,
TAF5, TRIM67, GABBR2, ZNF529, SLFNL1, COL4A5, SEMA5B, CNOT4, ADAM29, RGS19, NDUFA6, POP1, DNPEP, TRIM58, ZNF680, ZNF580, THOC3, ARPC3, FHIP1B, ZC3H7B, ZNF528, UQCRC2, ABI2, TBC1D8, CIZ1,
ACYP1, PGAM5, METAP2, ITIH5, DMAC2, ENO3, ATP6V1A, WDR1, KBTBD6, NTMT1, BAIAP2L2, RIMKLB, RSPH1, BMS1, RBPJ, SLFN11, PRIM2, ZDHHC20, KBTBD7, CKAP2L, MEOX1, NIPA1, RBFA, NFIC, RBKS,
OTUD5, RNF115, S100A4, NUAK2, TSFM, CLDN1, FIRRM, DTX3, WBP4, DBF4B, PEX16, KLHL32, BICRAL, GLB1, IL18BP, TTLL4, LCK, ZIC2, GTF2B, MERTK, DROSHA, MEGF10, TENT2, RBM5, CNN3,
NBPF26, METTL26, LAPTM4B, CEP104, CYB5D2, KCNK3, HGS, RPL39, PPP1R9A, PAQR6, TMEM147, MST1, GSDMB, ACIN1, CSRP2, RFFL, HIPK3, SLC48A1, ISCA2, MYOF, AKR1C3, TAFAZZIN, METTL25B, BSPRY, WDFY3,
SIAH1, PGBD4, RPS24, KTN1, SPATA20, DRC11L, ZSCAN1, ADAMTSL4, YBX1, CSNK1G2, ANXA11, ILF3, CENPU, TMED4, SUOX, IFIT5, ZNF736, RILPL1, PRKN, TIGD4, BFSP1, ZBTB32, GTF2H4, HTT, KGD4,
STARD3, ELP5, FOXK2, ATXN1L, ASTE1, SLC2A9, ZNF852, HK3, PIK3R1, ESF1, UHRF2, RPAP1, CAMK2G, AIFM2, SETBP1, ZNG1B, PFKP, NKAIN1, PIH1D1, DPY19L1, GRK5, CDC20B, ZNF213, BOD1, KIF23,
TOR1B, PGAP4, WDR6, TSACC, CXCL16, TTC6, NUBP2, PLA2G4D, TMEM98, SLC39A7, LRRC61, HSPE1, TRAPPC14, CD302, FCHO1, YWHAB, TSC22D4, POFUT2, CRYBA1, H1-0, FNDC8, RAB11FIP1, ZNF695, UCP2, GALNT4,
FN1, EPHA10, BBOF1, LONP1, HDHD5, NCS1, ARG2, USP37, PRUNE1, MUTYH, TMSB15B, TMEM169, RAB39B, SPIN3, FANCD2, DHCR24, METAP1, PTMS, RNPC3, SMTN, PCSK6, TMCO4, PTCD2, AHR, UBE2Q1,
MAK16, CRTC1, QSOX2, CACNG5, ABCF3, AURKB, NNT, ZNF365, INTS15, CPNE7, FLOT1, SEC31B, GSS, GPS1, CST5, SLC1A5, CENPO, AP3M2, PLAAT4, GALC, PLXNA1, RIN1, PMEPA1, UQCC4, ASXL1,
SPTBN2, ISLR, DNAAF11, SMPX, ARL16, CCDC107, PHF8, TENM3, ALG10B, ELMOD2, TBCC, TP53BP1, RAD51B, ANKRD9, SLC35F4, CSNK1E, UIMC1, HPCAL1, ZNF599, EHD1, DOK1, IPO11, LPCAT1, FBN3, STARD13,
PGS1, GBE1, RETREG1, TCF12, GMNC, EFCAB13, CDK11A, TTLL7, ZFX, SYNM, ALB, RWDD4, HAUS6, OSBPL3, RRP15, DCUN1D5, RIN2, ZNF778, DPH3, HOXA4, GNAI1, TMX1, SMIM26, YME1L1, CRAMP1,
KAZALD1, TRIM35, MRPS14, SPTB, FZD1, MASTL, FXR2, RGS7, SMAD9, NIPBL, LRRIQ3, ETV5, SLC7A2, ALAD, GPATCH8, TMEM132D, ARFGEF1, ABCB7, RALGDS, FYN, MSANTD2, GNG11, PIGB, STARD6, SMARCC2,
C1orf216, NPAS3, VRK2, ZNF524, SNX33, EPHA7, STAT6, FAM204A, TAF11, TRPM3, BACH1, HS1BP3, SACK1D, TIMM23B, CTSA, TSPAN12, BLID, PEX12, SOX13, LSS, ITPKC, TNFAIP6, DDX55, CTBP1, JPT1,
TPP2, HAS3, ZNF605, POLR2D, TMEM209, FZD3, KPNA4, ACAD9, ETHE1, ZNF384, EPB41, ESRRA, SLC35E2A, MBNL3, UBR1, POLR1C, INTS14, TRIM33, ATE1, CRIP2, NFIB, DYM, FCF1, CKAP5, TNMD,
POLR3B, HLA-C, INSYN1, RINT1, CUTA, ARHGAP11A, GATA3, TCEANC, NIT2, LAMTOR2, H2BC26, DMTN, EIF5A2, MED1, STIM1, FAM107B, SAMD5, CCDC3, HADH, PLSCR4, ZNF879, NECAP1, TMEM161A, RNF208, LSM3,
MAN2A2, TM9SF3, KIF12, PSMD13, SLC30A5, HIRIP3, SRPK2, BABAM2, BAP1, SEC22A, APLP1, PRR11, KCTD17, FAM151B, ZDHHC16, OSTM1, MICAL3, NSMCE4A, SLC25A46, EMP3, SNRNP27, ZNF407, MRPL27, KCTD13, FAM81A,
SPMIP2, MRAS, PIGF, ZNF616, IGFN1, PPIE, SPA17, TEPSIN, TMEM253, LDLR, KIF14, ITGAE, KCNK13, INO80E, KISS1R, B4GALNT4, EFNA5, PABPN1, RIC3, DRC1, GCDH, PLIN4, ARAP1, ALOXE3, CDC42BPA,
SLC25A29, ESPN, KCNIP2, LAS1L, PERCC1, DCAF11, IZUMO1R, WNT10B, GZF1, ZNF556, TTC31, UNC79, RILPL2, DICER1, LOC441493, KRT7, GPC6, TRIO, TXLNA, SMPD4, SLC22A5, GRM8, CRTC2, PIERCE2, IL6,
RECQL4, ZNF414, USP27X, ST6GALNAC4, CBX5, GEMIN8, SIRT4, COPS7A, AXIN2, CGREF1, C2orf69, MXD4, WDCP, SLC16A13, TRIP11, NAP1L1, TUBD1, NFKB1, FPGT, ZC2HC1C, FLII, PLEKHH2, LCOR, KXD1, TDG,
RPS23, PRND, AP4M1, ZMIZ1, CFAP74, QTMAN, RRP9, TRIQK, MTRFR, ZNF322, DCTD, IMMT, C1orf167, TMTC4, EED, ERP29, CEP170B, XBP1, RTN3, JUN, PNPLA2, HJURP, RHNO1, POLR2J, SLC16A14,
GPM6A, ADNP2, RCCD1, L3MBTL1, AASS, UBE2G2, MMP16, LAMTOR4, KCNT1, YJU2B, AK3, EPC2, AGBL3, MOAP1, PROSER2, PRORP, SARS1, TRAJ25, RFXANK, DSCC1, SNX22, SOBP, BCL3, PMPCB, MARK2,
REL, BCL6, CTSL, CASC3, STK32B, WDR20, EFHB, MAPK1, MAP2K5, DCK, PTMA, GPNMB, PAK4, NELFCD, PLXNB1, TNFSF13, GALNT11, SLC25A53, PDGFD, MRPL43, LRPPRC, LPCAT4, FAM219B, DVL1, RUBCN,
TMCO6, AGTPBP1, CRY1, CDK16, RPL3, NBPF3, CCDC18, TIMM17A, SLC24A4, CSTPP1, MTX2, HSBP1L1, NRDE2, HNRNPUL2, BBS9, SLC17A9, TPP1, A1CF, OAT, MANEA, SGK2, BMP6, TPCN2, SPCS3, TMEM221,
LIPG, GMEB2, ZBTB38, SP2, ABTB1, DPP3, PLPPR5, ATP11B, SLC16A9, RNPEPL1, SUMO1, ASCC1, COMMD1, CLN3, RBBP6, GDF1, XKR5, RPS6KC1, PABPC1L, POLR3F, RAB31, RAB11FIP5, E2F2, TAF1D, PDLIM1,
GPR4, EFCAB12, ZFYVE27, RFX1, MBD3, RAB6A, AACS, UBE2A, PACS1, ZNF557, ZDHHC15, ZBED3, SBK1, RBM38, CREB1, ATP8B1, ZNF226, RAB11FIP3, SETD1A, SSBP2, LYPD2, BCL9L, ATXN7, PCM1, MRPL41,
FAM161B, HOMEZ, BTNL9, TMEM190, PPFIBP1, CCNJ, CEL, ARFGAP3, SPG7, PSG4, ZZZ3, CLK1, CATIP, MORF4L2, ADGRB3, KRTCAP3, OBSL1, KLHL2, FEM1B, VPS13B, XPR1, FOXA2, CIMAP1A, LSM10, RSPH6A,
TANGO2, CDK2AP2, DPCD, TCIRG1, WBP2, HOPX, RDH13, AMDHD1, KCNK1, MIGA1, TMEM63C, CKS2, ZNF121, WDR17, TTF2, ZSCAN5A, BAZ1A, WHRN, PEX3, ZNF181, SUSD5, COX6A1, DNAJB11, PDPK1, HMMR,
SLTM, LTC4S, WIPF2, PPP1R14B, RBMS3, UVSSA, ASB14, DNAI1, PRSS12, THAP9, PLPP4, GABPB2, ZMIZ2, ABCC10, TIMM13, GLRX5, ZNF48, MAPK10, ISL1, RBL1, MACROH2A2, RASA2, C5orf47, ZBTB17, TPD52L2,
PRKAG1, SNN, BTRC, OXR1, C5AR1, CCDC120, REG4, PRRG2, CBLL1, RXYLT1, SMIM19, KCNG1, SYNCRIP, SMG9, TOP3B, SPINK5, SIRT7, CEP95, TMEM178B, TACC2, GFRA2, NMRK1, CHST15, NPTX1, OTOGL,
ZNF260, GTF2A1, SP100, MLKL, P3H2, KSR2, SCO2, SMO, JUND, TGFB1, PAH, TEX14, ACVR1, S1PR5, FOXL1, LRRC56, ELFN2, FAM86B2, TCEAL1, MCIDAS, KIAA1191, TAF8, CLUL1, KCNB1, PHC1,
ZNF514, CYBC1, KIF9, ACTR2, ELOVL1, MRPL39, TMEM184C, FGFR3, UNC5D, ZNF678, TTC38, NDUFAF2, GBF1, RIPK1, GUCY1A1, NCOA4, HDIP1, IFRD1, BIVM, HACL1, PGBD1, SGCE, CEP20, ACAD10, VDAC1,
MOGAT3, DAG1, AK6, RELA, WWTR1, KIAA0825, BEST1, KAT14, CDK5, DNAAF19, PFAS, ZNF398, IRF7, ZBTB43, MYOM1, MORF4L1, MTG1, OXCT1, ZNF35, IMPA1, G0S2, ARHGAP29, LRG1, SEH1L, ROPN1L,
ZNF253, IRF2, PABIR3, SACK1E, CDKL1, RPL14, TSR3, BAG3, MPC1, NDUFV2, ATP2B4, CCDC136, RPL41, SERINC3, ZNF784, MITD1, TPM3, CLIP2, ZNF317, TRAFD1, DLD, HNRNPH2, GPR143, CCT6A, POLR2A,
TMCC3, TPRN, HINT3, ANKDD1A, TTI1, CCDC122, CCNB2, JUP, NRL, ATRN, CAVIN2, CFAP36, PIN4, CCNYL1, HAUS3, SDCCAG8, CBY3, RFT1, DDR2, BEST2, RBM12, COL19A1, HSPA9, GTPBP2, PJA2,
VPS54, NOP58, RHOG, SLC38A5, RAD54L, TFAM, TTC21B, OAZ3, H2AC21, TAGLN, PCDHB13, VIL1, STRADB, NOXO1, MEIG1, USP39, TIA1, SLC25A14, PTCD3, RASSF4, GLIPR1L2, TBC1D30, TYSND1, MTLN, TICAM1,
LGR4, MUC1, RNF207, PPM1N, NCOA1, NIPAL1, SDCBP, E2F8, NOTCH3, ABAT, REEP3, DAPK1, TMEM132C, PCDHGC3, IER2, SLC8B1, KIF20A, SLC25A15, ARL6IP6, ADCY9, TRIM9, TLL2, PLK3, DDX24, CPLANE2,
PRXL2B, RGL4, FAF2, DIP2C, AP2B1, ATRNL1, CORO1C, DTNB, NAA35, DLGAP3, C22orf46P, TBC1D10A, RBM22, WFDC3, EP400P1, CHD4, ITPRIP, TMEM63B, TIMELESS, ELP3, HLTF, MGMT, RBM27, SLC30A9, TOMM22,
ZNF677, KIFC2, COPG1, DRC3, DGKZ, CDK14, SCNN1A, SDSL, CMTM6, TMEM47, ARL10, MRPS2, C9orf72, SART1, KCMF1, TOMM20, JADE3, COMMD7, SCAF11, USP2, TBC1D5, FECH, TLL1, C11orf91, LRRD1,
FOXD4L4, ZNF316, LRRC7, C1GALT1C1, SH3RF3, FKBP14, DHDH, LRRC57, DENND6B, AMMECR1L, RRS1, RIPK2, ITGB4, PIGK, SEL1L2, ITIH3, LZTR1, SPOUT1, SH3RF1, SLC9A5, GMDS, NIF3L1, WDR37, AKR1E2, RADIL,
NSUN4, CALCOCO2, EFNA2, PADI2, LXN, MSH3, GPR6, SMAP2, WIPI1, APPBP2, ZNF875, NUP37, PIP4P2, CGN, UBE2R2, LAP3, RBM24, GPR156, TECPR2, SLC16A2, RABGGTA, TMEM186, C14orf93, ABCA2, ASPH,
DNAJC1, KRTAP4-2, PRLHR, BATF3, RALGPS2, TMPRSS9, SNAP29, CHGA, SLC25A42, DDX1, ZNF227, PCNT, RPAP3, SLFN5, A1BG, ARHGAP5, BARHL1, RFNG, PSMA1, ZNF574, P4HA1, PPM1K, TRIM45, SEPTIN3, SLC47A1,
TTC13, USP30, BRD3, HNF4A, DLL1, SLC12A1, PBX4, ZFP36, FAM120C, IRF6, RPL9, MLXIPL, DMXL2, UNC50, TTLL13, ACAT2, SLC9B2, CDK15, CYP51A1, GNRH2, ERBB3, RBM14, C1orf122, MAPK4, FBXL9P,
FGD2, ARHGEF18, GSK3A, LCP1, AATF, PSMD7, DNAH17, TCEAL8, SHARPIN, FADS3, DLEU1, VAT1, TOP6BL, TIGD1, TMEM131, TMEM128, OGFRL1, FAM237A, NAGS, FKBPL, ARL6, TARBP2, KLHL22, ADA, FAM174B,
NUDC, PALM2AKAP2, POMK, PI4K2A, MCM10, MAG, NEGR1, INSIG1, SMARCAD1, TRIM38, MRPS18A, PAM, SUPT16H, CAMK2N1, CAMKMT, ZNF483, AVPI1, P4HTM, DYNLRB2, MAP3K7, EFNA4, PRRT4, GAREM2, OXA1L, GK,
ARHGAP17, ANXA1, JMJD1C, SYNDIG1, FITM1, SENP1, PRPF40B, EMC2, AURKAIP1, SENP7, SALL2, ABHD2, SLC29A2, IGFBP4, PPA1, SNPH, ERAP1, IFFO2, FDFT1, ASH2L, SLC67A2, NABP1, CPSF4, ZNF532, UBR4,
NMB, AREL1, PTH1R, SELENOK, HEBP1, MPV17, BAIAP2, CALN1, ZNF696, LCN12, RPS6KB1, PIK3CB, PRDM16, NOA1, PMM1, REV1, GTPBP6, CHPF, RNF114, MCM9, TAP1, TMEM68, PPP1R15B, SMS, CYB5R5,
MRPL30, DLG4, ACSL1, PLA2G12A, EVA1B, EXO5, SEPTIN2, DDX56, LEPR, EPHB1, PRCP, HDGFL3, TSTD3P, IL12A, POLR3G, ATP5PF, MAEL, IGF2, LMNTD2, FGF8, PCDHA8, GBA1, GAREM1, ZNF846, PROC,
PCSK7, PRAP1, ZNF808, KPTN, LACTB, RBM12B, MYRF, CMTM8, HBQ1, MEF2B, TMEM52B, RGS10, AKAP17A, BTBD3, RAB26, TUBB, RARA, ITGA2, MTM1, OGG1, IKBKB, ELK3, ZPR1, FEM1C, FBXL8,
INHBE, PEG10, APAF1, SSBP1, TCEAL9, URM1, FADS1, UQCC1, IKBKE, B2M, EPRS1, CCDC121, EFEMP2, TPH2, ASAH1, CAPN14, NHEJ1, B3GNT2, CDKN2A, CTPS2, TOR4A, ZNF764, C2, MINAR1, KLHL3,
CRYBA2, FOXF1, CHRM3, TBC1D22B, ARL3, NR1H2, TSEN2, RPUSD4, CDK8, CTTNBP2, CFAP97D1, IGFBP3, SFXN4, MRGBP, NPHS1, FAM32A, GRAMD4, HSPB8, HECTD2, MLX, BRK1, NMBR, TTC9B, HAAO, SCN9A,
DBNDD2, FBXO10, ORMDL2, RPS6KA2, SOCS3, ZFP41, SCHIP1, DVL2, NFATC2IP, SLCO4A1, FAM111B, GRIPAP1, SUFU, RNF34, MAP6D1, BORCS7-ASMT, TBC1D13, SUB1, USP5, PLPPR1, SPACA5, TGFA, TEK, DHX30, SPNS1,
HSPG2, PTGER4, DGKQ, CAV1, GPATCH3, ZNF343, MARK3, SNRPN, KIAA2012, OBSCN-AS1, TOP1, KCNC4, XRCC5, RBM19, RAD51D, LRRC10B, TMEM37, SF3A1, PSMA3, SPARCL1, DLK1, CDC42, TNRC6C, IGFLR1, KCTD15,
SNAP47, ADM5, GARS1, NACC1, YIPF3, SASS6, TRPV4, ELK4, STON2, NOPCHAP1, AAAS, LDLRAP1, SLC7A6OS, FBXW7, PRDX1, LCAT, PIGY, HIPK2, SHISA9, PXDC1, GDPD3
